Organism: Homo sapiens
Source: Enrichr library Orphanet Augmented 2021
Set type: genes associated with a disease
Resource: http://www.orphadata.org/

Genes (102):
- ABCA2 (ATP binding cassette subfamily A member 2)
- ABL1 (ABL proto-oncogene 1, non-receptor tyrosine kinase)
- ACACA (acetyl-CoA carboxylase alpha)
- ADGRB2 (adhesion G protein-coupled receptor B2)
- AGRN (agrin)
- ANKRD13B (ankyrin repeat domain 13B)
- ANKRD52 (ankyrin repeat domain 52)
- AP2A1 (adaptor related protein complex 2 subunit alpha 1)
- AP3D1 (adaptor related protein complex 3 subunit delta 1)
- ARHGAP35 (Rho GTPase activating protein 35)
- ATN1 (atrophin 1)
- ATP2A2 (ATPase sarcoplasmic/endoplasmic reticulum Ca2+ transporting 2)
- BTBD2 (BTB domain containing 2)
- CARM1 (coactivator associated arginine methyltransferase 1)
- CASTOR2 (cytosolic arginine sensor for mTORC1 subunit 2)
- CDK16 (cyclin dependent kinase 16)
- CEP170B (centrosomal protein 170B)
- CIC (capicua transcriptional repressor)
- CLSTN1 (calsyntenin 1)
- CSNK1E (casein kinase 1 epsilon)
- DLG5 (discs large MAGUK scaffold protein 5)
- DVL1 (dishevelled segment polarity protein 1)
- DYNC1H1 (dynein cytoplasmic 1 heavy chain 1)
- EEF2 (eukaryotic translation elongation factor 2)
- EIF4G1 (eukaryotic translation initiation factor 4 gamma 1)
- EVI5L (ecotropic viral integration site 5 like)
- FAM171A2 (family with sequence similarity 171 member A2)
- FASN (fatty acid synthase)
- FBXL19 (F-box and leucine rich repeat protein 19)
- FOXK2 (forkhead box K2)
- GLIS2 (GLIS family zinc finger 2)
- GNA11 (G protein subunit alpha 11)
- GOLGA2P7 (GOLGA2 pseudogene 7)
- GTF3C1 (general transcription factor IIIC subunit 1)
- HERC2 (HECT and RLD domain containing E3 ubiquitin protein ligase 2)
- HTT (huntingtin)
- HUWE1 (HECT, UBA and WWE domain containing E3 ubiquitin protein ligase 1)
- IFT140 (intraflagellar transport 140)
- INCENP (inner centromere protein)
- INTS1 (integrator complex subunit 1)
- IRF2BP1 (interferon regulatory factor 2 binding protein 1)
- KDM5C (lysine demethylase 5C)
- KHSRP (KH-type splicing regulatory protein)
- KLC2 (kinesin light chain 2)
- KMT2D (lysine methyltransferase 2D)
- LARP1 (La ribonucleoprotein 1, translational regulator)
- LLGL1 (LLGL scribble cell polarity complex component 1)
- LRP5 (LDL receptor related protein 5)
- MAP2K2 (mitogen-activated protein kinase kinase 2)
- MAP3K10 (mitogen-activated protein kinase kinase kinase 10)
- MAST2 (microtubule associated serine/threonine kinase 2)
- MAZ (MYC associated zinc finger protein)
- MEGF8 (multiple EGF like domains 8)
- MEX3D (mex-3 RNA binding family member D)
- MICAL3 (microtubule associated monooxygenase, calponin and LIM domain containing 3)
- MLLT1 (MLLT1 super elongation complex subunit)
- MPRIP (myosin phosphatase Rho interacting protein)
- MTA1 (metastasis associated 1)
- MTCL2 (microtubule crosslinking factor 2)
- MTOR (mechanistic target of rapamycin kinase)
- MTSS2 (MTSS I-BAR domain containing 2)
- NACC1 (nucleus accumbens associated 1)
- NCOR2 (nuclear receptor corepressor 2)
- NEURL4 (neuralized E3 ubiquitin protein ligase 4)
- NF1 (neurofibromin 1)
- NLGN2 (neuroligin 2)
- PCNX3 (pecanex 3)
- PIK3R2 (phosphoinositide-3-kinase regulatory subunit 2)
- PKD1 (polycystin 1, transient receptor potential channel interacting)
- PKD1P1 (polycystin 1, transient receptor potential channel interacting pseudogene 1)
- PLEC (plectin)
- PLXNA1 (plexin A1)
- PPP1R37 (protein phosphatase 1 regulatory subunit 37)
- PRKCSH (PRKCSH beta subunit of glucosidase II)
- PRR12 (proline rich 12)
- PRRC2A (proline rich coiled-coil 2A)
- PRRC2B (proline rich coiled-coil 2B)
- RAB11FIP3 (RAB11 family interacting protein 3)
- RABL6 (RAB, member RAS oncogene family like 6)
- RAI1 (retinoic acid induced 1)
- REXO1 (RNA exonuclease 1 homolog)
- RPTOR (regulatory associated protein of MTOR complex 1)
- SBF1 (SET binding factor 1)
- SCAF1 (SR-related CTD associated factor 1)
- SCRIB (scribble planar cell polarity protein)
- SENP3 (SUMO specific peptidase 3)
- SMARCA4 (SWI/SNF related BAF chromatin remodeling complex subunit ATPase 4)
- SYMPK (symplekin scaffold protein)
- TAOK2 (TAO kinase 2)
- TNPO2 (transportin 2)
- TNRC18 (trinucleotide repeat containing 18)
- TRIM28 (tripartite motif containing 28)
- TRRAP (transformation/transcription domain associated protein)
- TSC2 (TSC complex subunit 2)
- USP22 (ubiquitin specific peptidase 22)
- WIZ (WIZ zinc finger)
- ZBTB12 (zinc finger and BTB domain containing 12)
- ZC3H7B (zinc finger CCCH-type containing 7B)
- ZNF512B (zinc finger protein 512B)
- ZNF768 (zinc finger protein 768)
- ZNF777 (zinc finger protein 777)
- ZNF865 (zinc finger protein 865)

Set: Neurofibromatosis-Noonan syndrome ORPHA:638
